Organism: Mus musculus
Source: miEAA, miRWalk GO mature

microRNAs (2):
mmu-miR-425-5p, mmu-miR-9-5p

microRNA set: GO0043167 ion binding
